microRNA set: Signaling by FGFR3 fusions in cancer
Species: Homo sapiens
Database: miEAA, miRPathDB Reactome mature

microRNAs (23):
hsa-miR-433-3p, hsa-miR-200b-3p, hsa-miR-200c-3p, hsa-let-7a-5p, hsa-miR-218-1-3p, hsa-miR-448, hsa-miR-622, hsa-miR-4632-3p, hsa-miR-27a-3p, hsa-miR-548b-3p, hsa-miR-663a, hsa-miR-181a-5p, hsa-miR-302a-5p, hsa-miR-152-3p, hsa-miR-543, hsa-miR-139-5p, hsa-miR-143-3p, hsa-miR-100-5p, hsa-miR-4643, hsa-miR-206, hsa-miR-429, hsa-miR-376c-3p, hsa-miR-126-3p
